Organism: Mus musculus
Source: Gene Ontology annotations
Aspect: molecular function
Evidence codes: ISO sequence orthology

Genes annotated directly (2):
- Acaa1b (acetyl-Coenzyme A acyltransferase 1B): enables, ISO
- Acaa1a (acetyl-Coenzyme A acyltransferase 1A): enables, ISO

GO term: acetate CoA-transferase activity
Catalysis of the reaction: an acyl-CoA + acetate = a carboxylate + acetyl-CoA.
Identifier: GO:0008775
Parent terms: is a CoA-transferase activity
